Organism: Homo sapiens
Source: HGNC gene groups

ATPase Na+/K+ transporting subunits (7):
ATP1A1, ATP1A2, ATP1A3, ATP1A4, ATP1B1, ATP1B2, ATP1B3

Ca2+ transporting (9):
- ATP2B4 (ATPase plasma membrane Ca2+ transporting 4)
- ATP2A2 (ATPase sarcoplasmic/endoplasmic reticulum Ca2+ transporting 2)
- ATP2B2 (ATPase plasma membrane Ca2+ transporting 2)
- ATP2A1 (ATPase sarcoplasmic/endoplasmic reticulum Ca2+ transporting 1)
- ATP2C2 (ATPase secretory pathway Ca2+ transporting 2)
- ATP2B1 (ATPase plasma membrane Ca2+ transporting 1)
- ATP2A3 (ATPase sarcoplasmic/endoplasmic reticulum Ca2+ transporting 3)
- ATP2C1 (ATPase secretory pathway Ca2+ transporting 1)
- ATP2B3 (ATPase plasma membrane Ca2+ transporting 3)

ATPase phospholipid transporting (22):
- ABCA1 (ATP binding cassette subfamily A member 1)
- ABCA12 (ATP binding cassette subfamily A member 12)
- ABCA3 (ATP binding cassette subfamily A member 3)
- ABCA4 (ATP binding cassette subfamily A member 4)
- ABCA7 (ATP binding cassette subfamily A member 7)
- ABCB1 (ATP binding cassette subfamily B member 1)
- ABCB4 (ATP binding cassette subfamily B member 4)
- ATP10A (ATPase phospholipid transporting 10A (putative))
- ATP10B (ATPase phospholipid transporting 10B (putative))
- ATP10D (ATPase phospholipid transporting 10D (putative))
- ATP11A (ATPase phospholipid transporting 11A)
- ATP11B (ATPase phospholipid transporting 11B (putative))
- ATP11C (ATPase phospholipid transporting 11C (ATP11C blood group))
- ATP8A1 (ATPase phospholipid transporting 8A1)
- ATP8A2 (ATPase phospholipid transporting 8A2)
- ATP8B1 (ATPase phospholipid transporting 8B1)
- ATP8B2 (ATPase phospholipid transporting 8B2)
- ATP8B3 (ATPase phospholipid transporting 8B3)
- ATP8B4 (ATPase phospholipid transporting 8B4 (putative))
- ATP8B5P (ATPase phospholipid transporting 8B5, pseudogene)
- ATP9A (ATPase phospholipid transporting 9A)
- ATP9B (ATPase phospholipid transporting 9B)

ATPase H+/K+ transporting (3):
- ATP12A (ATPase H+/K+ transporting non-gastric alpha2 subunit)
- ATP4A (ATPase H+/K+ transporting subunit alpha)
- ATP4B (ATPase H+/K+ transporting subunit beta)

ATPase copper transporting (2):
ATP7B, ATP7A

ATPase orphan transporters (5):
ATP13A1, ATP13A2, ATP13A3, ATP13A4, ATP13A5

Gene group: P-type ATPases
The P-type ATPases, also known as E1-E2 ATPases, are a large group of evolutionarily related ion and lipid pumps that are found in bacteria, archaea, and eukaryotes. They are alpha-helical bundle primary transporters referred to as P-type ATPases because they catalyze auto- (or self-) phosphorylation of a key conserved aspartate residue within the pump. In addition, they all appear to interconvert between at least two different conformations, denoted by E1 and E2.  Most members of this transporter family are specific for the pumping of a large array of cations, however one subfamily is involved in flipping phospholipids to maintain the asymmetric nature of the biomembrane.  Prominent examples of P-type ATPases are the sodium-potassium pump (Na +,K +-ATPase), the plasma membrane proton pump (H +-ATPase), the proton-potassium pump (H +,K +-ATPase), and the calcium pump (Ca 2+ -ATPase).
Identifier: HGNC group 414
Parent terms: subgroup of ATPases
Child terms with annotated genes: ATPase Na+/K+ transporting subunits (ATP1) (7); ATPases Ca2+ transporting (ATP2) (9); ATPase phospholipid transporting (22); ATPase H+/K+ transporting (3); ATPase copper transporting (ATP7) (2); ATPase orphan transporters (ATP13) (5)
